U12-type catalytic step 2 spliceosome
Canis lupus familiaris, Gene Ontology annotations

A spliceosomal complex that contains the U12, U5 and U6atac snRNPs bound to a splicing intermediate in which the first catalytic cleavage of the 5' splice site has occurred. The precise subunit composition differs significantly from that of the catalytic step 1, or activated, spliceosome, and includes many proteins in addition to those found in the U12, U5 and U6atac snRNPs.

Identifier: GO:0071018
Synonyms: minor catalytic step 2 spliceosome
Parent terms: is a U12-type spliceosomal complex; is a catalytic step 2 spliceosome
Aspect: cellular component
Evidence codes: IBA biological aspect of ancestor; IEA electronic annotation

Genes annotated directly (1):
- RBM48 (RNA binding motif protein 48): part of, IBA; IEA

Genes annotated directly: part of, IEA (22):
ARMC7, BUD13, CDC5L, CRNKL1, CWC22, DHX16, EFTUD2, LOC119874741, PLRG1, PPIL2, PRPF8, RBMX2, SCNM1, SF3B1, SF3B2, SF3B3, SF3B4, SF3B5, SNIP1, SNRNP40, SNRPB, SRRM1
